Organism: Mus musculus
Source: Alliance of Genome Resources curated wild-type expression
Aspect: anatomical structure
Further genes annotated only to more specific terms: 308

Genes expressed here (3):
- Krt19 (keratin 19): (TS24, RT-PCR) PMID:20410206
- Sulf1 (sulfatase 1): (TS24, RT-PCR) PMID:20410206
- Vim (vimentin): (TS24, RT-PCR) PMID:20410206

Structure: lower urogenital tract mesenchyme
Identifier: EMAPA:38156
Parent terms: part of lower urogenital tract
Child terms with annotated genes: female lower urogenital tract mesenchyme (199); male lower urogenital tract mesenchyme (199)
